Organism: Homo sapiens
Source: miEAA, miRPathDB GO Biological process mature

microRNAs (11):
hsa-miR-106a-5p, hsa-miR-125b-1-3p, hsa-miR-138-5p, hsa-miR-181a-5p, hsa-miR-214-3p, hsa-miR-222-3p, hsa-miR-29b-3p, hsa-miR-34a-5p, hsa-miR-3617-5p, hsa-miR-429, hsa-miR-641

microRNA set: positive regulation of protein oligomerization
